# Z4.aaapa

Organism: Caenorhabditis elegans
Source: WormBase anatomy annotations

post-embryonic cell of pedigree Z4.aaapa

Genes expressed here (1):
- lin-12 (lin-12/Notch intracellular domain): uncertain, WBPaper00002277

Identifier: WBbt:0007701
Parent terms: is a post-embryonic cell
